# Benign gastrointestinal tract tumors

Organism: Homo sapiens
Source: Human Phenotype Ontology gene annotations

Genes with this phenotype in their diseases (3):
- MSH2 (mutS homolog 2): Muir-Torre syndrome (OMIM:158320)
- MLH1 (mutL homolog 1): Muir-Torre syndrome (OMIM:158320)
- GNAS (GNAS complex locus): McCune-Albright syndrome (ORPHA:562, occasional)

Identifier: HP:0006719
Synonyms: Benign gastrointestinal tract tumours; Benign GI tract tumors; Benign GI tract tumours; Non-cancerous GI tumors; Non-cancerous GI tumours
Parent terms: is a Neoplasm of the gastrointestinal tract
